GO term: glutamate:sodium symporter activity
Species: Sus scrofa
Database: Gene Ontology annotations
Description: Enables the transfer of a solute or solutes from one side of a membrane to the other according to the reaction: glutamate(out) + Na+(out) = glutamate(in) + Na+(in).
Identifier: GO:0015501
Synonyms: sodium/excitatory glutamate symporter activity
Parent terms: is a amino acid:sodium symporter activity; is a sodium:dicarboxylate symporter activity
Child terms with annotated genes: high-affinity L-glutamate transmembrane transporter activity (2)
Aspect: molecular function
Evidence codes: IBA biological aspect of ancestor; IEA electronic annotation

Genes annotated directly (1):
- SLC1A2 (solute carrier family 1 member 2): enables, IBA

Genes annotated directly: enables, IBA; IEA (4):
SLC1A6, SLC1A7, SLC1A1, SLC1A3
